# Acute myeloid leukemia with t(9;11)(p22;q23) ORPHA:402017

Organism: Homo sapiens
Source: Enrichr library Orphanet Augmented 2021
Set type: genes associated with a disease
Resource: http://www.orphadata.org/

Genes (102):
NIPBL, ATM, ARID2, CHD9, ASH1L, HERC1, FRYL, ZNF236, CHD6, BRD10, PHIP, ARID1B, ERCC6L2, BRWD1, ODF2L, VPS13A, MYCBP2, PRRC2C, MGA, NKTR, ZNF891, ANKRD36B, VPS13C, GPATCH8, BPTF,
ZC3H6, ZNF483, CARF, KMT2E, MLLT3, REV3L, DDHD1, GCC2, RBM26, ZNF37BP, RPAP2, UBN2, ZFP14, HELZ, ZNF493, ZNF445, PHF3, NCOR1, TAOK1, RAPGEF6, HECTD4, KAT6B, BDP1, RSF1, VPS13B,
MARCHF6, BIRC6, NSD3, CHD2, RALGAPA1, ATRX, KMT2A, KIAA1328, PDS5B, POU2F1, SCAI, CEP295, SMG1, ZNF292, USF3, AKAP9, KDM5A, KAT6A, TBC1D32, TTBK2, ATF7IP, NPAT, PTPN4, ANKRD36C, BOD1L1,
ANKRD36, KMT2C, ARID4B, MBD5, CCDC66, AAK1, USP34, EMSY, SCAPER, ALMS1, ANKRD12, SETD2, ZFC3H1, LCOR, MYO9A, CEP290, BBX, SHPRH, CEP350, PHC3, KPNA5, YLPM1, INO80D, BLTP1, TNRC6B,
SENP7, AGO3
